Congenital anemia
Homo sapiens, Enrichr library DisGeNET

Set type: genes associated with a disease
Resource: https://www.disgenet.org

Genes (207):
ERCC6L2 BRCA2 JAK2 BRIP1 RAD51C BRAF RPS10 RPL15 EPHX1 FANCL G6PC3 CDAN1 ABL1 CUBN RPL11 AK1 UBE2T FCGR3B BAAT PTEN USB1 KRAS SLC34A1 RPS29 SH3BP1
RPS27 UROS SAMD9L NPM1 RBM8A PIEZO1 GATA1 PFKM SLC11A2 RAC2 SAMD9 HEPH FANCD2 SLX4 CDIN1 SPTA1 NT5C3A KDM6A MASTL U2AF1 HBB LIX1L RPL35A HBZ FANCG
RHAG HRAS DNAJC21 TINF2 FANCM EPB42 WIPF1 FANCI ELANE PRKG1 CYCS HBG2 TET2 COX4I2 RUNX1 SLC2A1 RPL9 HBA1 ITGA2B ARHGAP26 ABCB7 FANCC ACSL6 GFI1 ALAS2
PIGT USP18 LAT TAFAZZIN RPS28 FLT3 DHFR PEX11B SMC3 PTPN11 GSR RPL13 SBDS ITGB3 TERC PALB2 ALDOA VPS45 BRCA1 GNRHR2 IFNG GNAS IKZF1 CALR YARS2
SLC25A38 DNMT3A IRF1 NRAS G6PD NOP10 CBLC HBE1 CEBPA BCORL1 EPB41 PIAS3 RAD21 FANCE MYH9 RPS24 HOXA11 STAG2 PHF6 JAK3 NBN KIT SETBP1 SEC23B LPIN2
RPL18 ATRX PUS1 ITGA10 ANKRD26 SRP72 RPS17 CUX1 FANCF NHP2 RPS14 PIGA TUBB1 HAX1 FANCA TP53 AMN KLF1 ASXL1 GLRX5 SLC19A2 FBXW7 GPX1 IDH1 ANKRD35
RMRP CXCR4 RTEL1 FANCB ZRSR2 TPI1 HBD CSF3R HK1 CD59 DKC1 EZH2 WRAP53 KMT2A GPI RPS26 RPL19 CTC1 RPL26 MTR PKLR CD36 TXNIP ADAMTS13 WT1
PDGFRA BCOR RPL5 GSS TSR2 MYD88 POLR3GL CBL HBA2 GCLC TMPRSS6 RPL27 SF3B1 MTRR KIF23 ANKRD34A CBLB RPS7 ANK1 RPL31 CDKN2A HBG1 NF1 ERCC4 SRSF2
NOTCH1 MPIG6B IDH2 RPS19 ENO1 SMC1A NUDT1
